Organism: Mus musculus
Source: Gene Ontology annotations
Aspect: biological process
Evidence codes: IBA biological aspect of ancestor; IMP mutant phenotype; ISS sequence or structural similarity

Genes annotated directly (4):
- Akirin1 (akirin 1): involved in, IMP PMID:18255059; IBA
- Ephb1 (Eph receptor B1): involved in, IMP PMID:27446912
- Mstn (myostatin): involved in, ISS
- Six5 (sine oculis-related homeobox 5): involved in, IMP PMID:20696153

GO term: negative regulation of skeletal muscle satellite cell proliferation
Any process that stops, prevents or reduces the frequency, rate or extent of satellite cell proliferation.
Identifier: GO:1902723
Synonyms: down regulation of satellite cell proliferation; down-regulation of satellite cell proliferation; downregulation of satellite cell proliferation
Parent terms: is a regulation of skeletal muscle satellite cell proliferation; is a negative regulation of skeletal muscle cell proliferation
Regulates: negatively regulates skeletal muscle satellite cell proliferation
